GO term: 5'-(N(7)-methyl 5'-triphosphoguanosine)-[mRNA] diphosphatase activity
Species: Homo sapiens
Database: Gene Ontology annotations
Description: Catalysis of the reaction: a 5'-end (N2,N2,N7-trimethyl 5'-triphosphoguanosine)-ribonucleoside in mRNA + H2O = a 5'-end diphospho-ribonucleoside in mRNA + 2 H+ + N7-methyl-GMP. Can also use (N7-methyl 5'-triphosphoguanosine)-ribonucleoside in mRNA as a substrate.
Identifier: GO:0140932
Synonyms: m(7)GpppN m(7)GMP phosphohydrolase activity; m(7)GpppX diphosphatase activity; m(7)GpppX pyrophosphatase activity
Parent terms: is a pyrophosphatase activity
Aspect: molecular function
Evidence codes: IDA direct assay; IEA electronic annotation; NAS non-traceable author statement

Genes annotated directly (2):
- DCPS (decapping enzyme, scavenger): enables, IDA PMID:12198172; IDA PMID:15383679; IDA PMID:18426921; IDA PMID:18441014; 4 more
- NUDT3 (nudix hydrolase 3): enables, IDA PMID:32727897; IEA

Complexes and other annotated entities (1):
- DCPS decapping scavenger complex: enables, NAS PMID:15068804
